Relations of Homo sapiens H2BC3 in curated interaction databases, through Pathway Commons

H2BC3 interacts with ACE2 (BioGRID) [PMID 36057605]; ACTL6A (BioGRID) [PMID 27248496]; ACTR5 (BioGRID) [PMID 27248496]; ACTR6 (BioGRID) [PMID 27248496]; ADARB1 (BioGRID) [PMID 32433965]; AHNAK (BioGRID) [PMID 27248496]; AIMP1 (BioGRID) [PMID 27248496]; AIRE (IntAct) [PMID 18292755]; AKT1 (BioGRID) [PMID 15905570, 36736316]; AKT2 (BioGRID) [PMID 36736316]; ANAPC1 (BioGRID) [PMID 27248496]; ANAPC11 (BioGRID) [PMID 32076268]; ANAPC7 (BioGRID) [PMID 27248496]; ANP32E (BioGRID) [PMID 27248496]; APOBEC3C (BioGRID) [PMID 27248496]; APP (BioGRID) [PMID 21832049]; ARHGAP24 (BioGRID) [PMID 36168627]; ARID2 (BioGRID) [PMID 27248496]; ASH2L (BioGRID) [PMID 27248496]; ATAD5 (BioGRID) [PMID 27248496]; ATP1A1 (BioGRID) [PMID 27248496]; BAP1 (BioGRID) [PMID 35446349]; BARD1 (BioGRID) [PMID 33589814]; BASP1 (BioGRID) [PMID 27248496]; BAZ1A (BioGRID) [PMID 25533843, 27248496].
H2BC3 interacts with BMI1 (IntAct/BioGRID) [PMID 24457600, 33589814, 34316702]; BRCA1 (BioGRID) [PMID 33589814]; BRD2 (BioGRID) [PMID 27248496]; BRD3 (BioGRID) [PMID 27248496]; BRD4 (BioGRID) [PMID 27248496, 33567268]; BRD7 (BioGRID) [PMID 27248496]; BTF3 (BioGRID) [PMID 33644029]; CALM1 (BioGRID) [PMID 27248496]; CALM2 (BioGRID) [PMID 27248496]; CALM3 (BioGRID) [PMID 27248496]; CAPZB (BioGRID) [PMID 27248496]; CBL (BioGRID) [PMID 36470425]; CBX1 (IntAct) [PMID 21888893]; CBX2 (BioGRID) [PMID 21282530]; CBX4 (BioGRID) [PMID 21282530]; CBX6 (IntAct) [PMID 21282530]; CBX8 (IntAct) [PMID 21282530]; CCDC86 (BioGRID) [PMID 27248496]; CD81 (BioGRID) [PMID 23463506]; CDC20 (BioGRID) [PMID 36520528]; CDC27 (BioGRID) [PMID 32076268]; CDC5L (BioGRID) [PMID 27248496]; CDK1 (BioGRID) [PMID 22539978]; CDK2 (BioGRID) [PMID 22539978]; CELF1 (BioGRID) [PMID 27248496].
H2BC3 interacts with CENPA (BioGRID) [PMID 20080577, 24530302]; CENPV (BioGRID) [PMID 27248496]; CETN2 (BioGRID) [PMID 27248496]; CHAMP1 (BioGRID) [PMID 27248496]; CHD1L (IntAct/DIP/BioGRID) [PMID 19666485]; CHD3 (BioGRID) [PMID 25533843, 27248496]; CHD4 (BioGRID) [PMID 32251276]; CHD7 (BioGRID) [PMID 27248496]; CHD8 (BioGRID) [PMID 27248496]; CHD9 (BioGRID) [PMID 27248496]; CHMP4C (BioGRID) [PMID 31586073]; CHTOP (BioGRID) [PMID 27248496]; COMMD4 (BioGRID) [PMID 33875784]; COPE (BioGRID) [PMID 27248496]; CPSF2 (BioGRID) [PMID 27248496]; CREBBP (BioGRID) [PMID 12665567, 14720327]; CTBP1 (IntAct) [PMID 31041561]; CUL3 (BioGRID) [PMID 35563538]; CUX1 (BioGRID) [PMID 27248496]; CYLD (BioGRID) [PMID 27591049]; DAXX (IntAct/BioGRID) [PMID 26496610, 27248496]; DCTN1 (BioGRID) [PMID 27248496]; DDB1 (BioGRID) [PMID 27248496]; DDB2 (BioGRID) [PMID 27248496]; DDX1 (BioGRID) [PMID 27248496].
H2BC3 interacts with DDX24 (BioGRID) [PMID 27248496, 35864588]; DENR (BioGRID) [PMID 27248496]; DHX9 (BioGRID) [PMID 22939629, 27248496]; DIDO1 (BioGRID) [PMID 27248496]; DKC1 (BioGRID) [PMID 27248496]; DMAP1 (BioGRID) [PMID 27248496]; DNAJA1 (BioGRID) [PMID 27248496]; DNAJA2 (BioGRID) [PMID 27248496]; DNMT1 (BioGRID) [PMID 32884836]; DOT1L (BioGRID) [PMID 20431927]; DPY30 (BioGRID) [PMID 27248496]; DYNC1I2 (BioGRID) [PMID 27248496]; DYNLL1 (BioGRID) [PMID 27248496]; DYRK1A (BioGRID) [PMID 10644696]; EBNA1BP2 (BioGRID) [PMID 27248496]; EDC4 (BioGRID) [PMID 27248496]; EID1 (BioGRID) [PMID 11964378]; EIF4A3 (BioGRID) [PMID 27248496]; EP300 (BioGRID) [PMID 8945521, 11830591, 11884585, 11983172, 14585496, 14752096 and 2 more]; EP400 (BioGRID) [PMID 27248496]; EPPK1 (BioGRID) [PMID 27248496]; EPRS1 (BioGRID) [PMID 27248496]; ERCC6 (BioGRID) [PMID 11003660]; ERH (BioGRID) [PMID 27248496]; EXOC2 (BioGRID) [PMID 27248496].
H2BC3 interacts with EXOC7 (BioGRID) [PMID 27248496]; FANCD2 (BioGRID) [PMID 22828868]; FBL (BioGRID) [PMID 27248496]; FH (IntAct/DIP/BioGRID) [PMID 26237645]; FZR1 (BioGRID) [PMID 33306668]; GATAD2A (BioGRID) [PMID 27248496]; GON4L (BioGRID) [PMID 27248496]; GRSF1 (BioGRID) [PMID 32877691]; GTF2I (BioGRID) [PMID 27248496]; GTF3C4 (BioGRID) [PMID 27248496]; H1-2 (BioGRID) [PMID 27248496]; H2AC1 (BioGRID) [PMID 22939629]; H2AC12 (DIP) [PMID 26237645]; H2AC18 (DIP/BioGRID) [PMID 19666485, 27248496]; H2AC19 (DIP/BioGRID) [PMID 19666485, 27248496]; H2AC21 (BioGRID) [PMID 27248496]; H2AC25 (DIP) [PMID 19666485]; H2AC4 (BioGRID) [PMID 22828868, 33875784, 35938192]; H2AC7 (BioGRID) [PMID 22939629]; H2AC8 (BioGRID) [PMID 22828868, 33875784, 35938192]; H2AX (DIP/BioGRID) [PMID 19666485, 27248496]; H2AZ1 (DIP/BioGRID) [PMID 19666485, 26237645, 27248496]; H2BC10 (DIP) [PMID 26237645]; H2BC11 (BioGRID) [PMID 27248496]; H2BC12 (DIP/BioGRID) [PMID 19666485, 27248496].
H2BC3 interacts with H2BC17 (BioGRID) [PMID 27248496]; H2BC4 (DIP) [PMID 26237645]; H2BC5 (BioGRID) [PMID 27248496]; H2BC6 (DIP) [PMID 26237645]; H2BC7 (DIP) [PMID 26237645]; H2BC8 (DIP) [PMID 26237645]; H3-3A (DIP/BioGRID) [PMID 19666485, 26237645, 27248496]; H3-3B (DIP/BioGRID) [PMID 19666485, 26237645, 27248496]; H3C1 (BioGRID) [PMID 20080577, 25533843, 27248496, 35938192]; H3C10 (BioGRID) [PMID 20080577, 25533843, 27248496, 35938192]; H3C11 (BioGRID) [PMID 20080577, 25533843, 27248496, 35938192]; H3C12 (BioGRID) [PMID 20080577, 25533843, 27248496, 35938192]; H3C13 (BioGRID) [PMID 27248496]; H3C14 (BioGRID) [PMID 27248496]; H3C15 (BioGRID) [PMID 27248496]; H3C2 (BioGRID) [PMID 20080577, 25533843, 27248496, 35938192]; H3C3 (BioGRID) [PMID 20080577, 25533843, 27248496, 35938192]; H3C4 (BioGRID) [PMID 20080577, 25533843, 27248496, 35938192]; H3C6 (BioGRID) [PMID 20080577, 25533843, 27248496, 35938192]; H3C7 (BioGRID) [PMID 20080577, 25533843, 27248496, 35938192]; H3C8 (BioGRID) [PMID 20080577, 25533843, 27248496, 35938192]; H4C1 (DIP/BioGRID) [PMID 25533843, 26237645, 27248496, 35938192]; H4C11 (DIP/BioGRID) [PMID 25533843, 26237645, 27248496, 35938192]; H4C12 (DIP/BioGRID) [PMID 25533843, 26237645, 27248496, 35938192]; H4C13 (DIP/BioGRID) [PMID 25533843, 26237645, 27248496, 35938192].
H2BC3 interacts with H4C14 (DIP/BioGRID) [PMID 25533843, 26237645, 27248496, 35938192]; H4C15 (DIP/BioGRID) [PMID 25533843, 26237645, 27248496, 35938192]; H4C16 (DIP/BioGRID) [PMID 25533843, 26237645, 27248496, 35938192]; H4C2 (DIP/BioGRID) [PMID 25533843, 26237645, 27248496, 35938192]; H4C3 (DIP/BioGRID) [PMID 25533843, 26237645, 27248496, 35938192]; H4C4 (DIP/BioGRID) [PMID 25533843, 26237645, 27248496, 35938192]; H4C5 (DIP/BioGRID) [PMID 25533843, 26237645, 27248496, 35938192]; H4C6 (DIP/BioGRID) [PMID 25533843, 26237645, 27248496, 35938192]; H4C8 (DIP/BioGRID) [PMID 25533843, 26237645, 27248496, 35938192]; H4C9 (DIP/BioGRID) [PMID 25533843, 26237645, 27248496, 35938192]; HDAC1 (BioGRID) [PMID 27248496]; HDAC2 (BioGRID) [PMID 27248496]; HDAC6 (BioGRID) [PMID 26643866]; HEXIM1 (BioGRID) [PMID 29845934]; HLTF (BioGRID) [PMID 27248496]; HMG20A (BioGRID) [PMID 27248496]; HMGB2 (BioGRID) [PMID 27248496]; HNF4A (BIND) [PMID 14988562]; HNRNPA0 (BioGRID) [PMID 27248496]; HNRNPA3 (BioGRID) [PMID 27248496]; HNRNPAB (BioGRID) [PMID 27248496]; HNRNPC (BioGRID) [PMID 27248496]; HNRNPD (BioGRID) [PMID 27248496]; HOXA2 (IntAct) [PMID 35016035]; ICAM1 (BioGRID) [PMID 23463506].
H2BC3 interacts with IGF2BP1 (BioGRID) [PMID 27248496]; IGSF8 (BioGRID) [PMID 23463506]; INTS14 (BioGRID) [PMID 27248496]; IRF2 (BioGRID) [PMID 30833792]; JUN (IntAct) [PMID 25609649]; KAT2A (BioGRID) [PMID 18469533]; KAT2B (BioGRID) [PMID 10891493, 11830591, 31753913]; KAT5 (BioGRID) [PMID 27153538]; KBTBD4 (BioGRID) [PMID 33417871]; KIF11 (BioGRID) [PMID 27248496]; KIF18B (BioGRID) [PMID 27248496]; KIF20A (BioGRID) [PMID 27248496]; KIF22 (BioGRID) [PMID 27248496]; KIF4A (BioGRID) [PMID 27248496]; KMT2A (BioGRID) [PMID 27248496]; KPNA1 (BioGRID) [PMID 27248496]; KRT18 (BioGRID) [PMID 27248496]; KRT19 (BioGRID) [PMID 27248496]; KRT8 (BioGRID) [PMID 27248496]; LARP7 (BioGRID) [PMID 29845934]; LIG3 (BioGRID) [PMID 27248496]; LMNA (BioGRID) [PMID 25948554]; LRPPRC (BioGRID) [PMID 27248496]; LRRK2 (IntAct) [PMID 24725412]; LUZP4 (BioGRID) [PMID 25662211].
H2BC3 interacts with MACROH2A1 (BIND/BioGRID) [PMID 16107708, 25417162, 27248496]; MAGED2 (BioGRID) [PMID 27248496]; MAP1B (BioGRID) [PMID 27248496, 35777956]; MBTD1 (BioGRID) [PMID 27153538]; MCM2 (BioGRID) [PMID 25963833, 27248496, 30104407]; MCM4 (BioGRID) [PMID 27248496]; MCM5 (BioGRID) [PMID 25963833]; MCM6 (BioGRID) [PMID 27248496]; MCM7 (BioGRID) [PMID 27248496]; MDC1 (BioGRID) [PMID 27248496]; MDN1 (BioGRID) [PMID 27248496]; MED1 (BioGRID) [PMID 27248496]; MEPCE (BioGRID) [PMID 29845934]; MICU2 (BioGRID) [PMID 27248496]; MIF (BioGRID) [PMID 27248496]; MRE11 (BioGRID) [PMID 27248496]; MTA2 (BioGRID) [PMID 27248496]; MTERF3 (BioGRID) [PMID 32877691]; MTRFR (BioGRID) [PMID 32877691]; MYB (BioGRID) [PMID 29954426]; NAP1L1 (BioGRID) [PMID 27248496]; NAP1L4 (BioGRID) [PMID 27248496]; NBN (BioGRID) [PMID 27248496]; NCAPH (BioGRID) [PMID 27248496]; NFKB1 (IntAct) [PMID 25609649].
H2BC3 interacts with NFKB2 (IntAct) [PMID 14743216]; NME2 (BioGRID) [PMID 27248496]; NOP56 (BioGRID) [PMID 27248496]; NOP58 (BioGRID) [PMID 27248496]; NPM1 (BioGRID) [PMID 25349213]; NSD3 (BioGRID) [PMID 27248496]; NUDCD2 (BioGRID) [PMID 32665550]; NUMA1 (BioGRID) [PMID 27248496]; NUP153 (BioGRID) [PMID 27248496]; OGT (BioGRID) [PMID 27248496]; ORC3 (BioGRID) [PMID 27248496]; OVOL2 (BioGRID) [PMID 35896951]; PABPC4 (BioGRID) [PMID 27248496]; PALB2 (BioGRID) [PMID 32041954]; PARP1 (DIP/BioGRID) [PMID 19666485, 27248496]; PARP2 (DIP/BioGRID) [PMID 19666485, 27248496]; PBRM1 (BioGRID) [PMID 27248496]; PCNA (BioGRID) [PMID 27248496]; PDS5A (BioGRID) [PMID 27248496]; PDS5B (BioGRID) [PMID 27248496]; PHF14 (BioGRID) [PMID 27248496]; PHF6 (BioGRID) [PMID 22720776, 27248496]; PIAS1 (BioGRID) [PMID 34537242]; PINK1 (BioGRID) [PMID 31300519]; PIP5K1A (BioGRID) [PMID 27248496].
H2BC3 interacts with PLRG1 (BioGRID) [PMID 27248496]; PNKP (BioGRID) [PMID 27248496]; POGZ (BioGRID) [PMID 27248496]; POLE3 (BioGRID) [PMID 27248496]; POLR1A (BioGRID) [PMID 27248496]; POLR2E (BioGRID) [PMID 27248496]; POLRMT (BioGRID) [PMID 27248496]; POP1 (BioGRID) [PMID 27248496]; PPAN (BioGRID) [PMID 27248496]; PPM1G (IntAct/BioGRID) [PMID 27880917]; PPP1CC (BioGRID) [PMID 27248496]; PRKACB (BioGRID) [PMID 34244791]; PRKCB (IntAct/BioGRID) [PMID 31980649]; PRKCSH (BioGRID) [PMID 27248496]; PRKDC (BioGRID) [PMID 27248496]; PRNP (IntAct) [PMID 28671123]; PRP4K (BioGRID) [PMID 27248496]; PRPF3 (BioGRID) [PMID 27248496]; PRPF31 (BioGRID) [PMID 27248496]; PRPF6 (BioGRID) [PMID 27248496]; PSMD14 (BioGRID) [PMID 30745168]; PSMD4 (BioGRID) [PMID 28988533]; PTPN6 (BioGRID) [PMID 35938192]; PURA (BioGRID) [PMID 27248496]; PURB (BioGRID) [PMID 27248496].
H2BC3 interacts with QARS1 (BioGRID) [PMID 27248496]; RACGAP1 (BioGRID) [PMID 27248496]; RAD21 (BioGRID) [PMID 27248496]; RAD23B (BioGRID) [PMID 27248496]; RAD51 (BioGRID) [PMID 34768043]; RAI1 (BioGRID) [PMID 27248496]; RANBP2 (BioGRID) [PMID 27248496]; RARA (BioGRID) [PMID 25349213]; RBBP4 (BioGRID) [PMID 27248496]; RBBP5 (BioGRID) [PMID 27248496]; RBM10 (BioGRID) [PMID 27248496]; RBM39 (BioGRID) [PMID 28302793]; RC3H1 (BioGRID) [PMID 30209976]; RC3H2 (BioGRID) [PMID 30209976]; RECQL4 (BioGRID) [PMID 29229926]; RFC1 (BioGRID) [PMID 27248496]; RFC2 (BioGRID) [PMID 27248496]; RFC3 (BioGRID) [PMID 27248496]; RFC5 (BioGRID) [PMID 27248496]; RHBDD2 (IntAct/BioGRID) [PMID 32296183]; RIF1 (BioGRID) [PMID 27248496]; RING1 (BioGRID) [PMID 27248496]; RIOK1 (BioGRID) [PMID 21081503]; RNF168 (BioGRID) [PMID 19203579, 33710666]; RNF2 (BioGRID) [PMID 33589814].
H2BC3 interacts with RNF20 (BioGRID) [PMID 19410543, 35938192, 37633270]; RNF40 (BioGRID) [PMID 37633270]; RNF8 (BioGRID) [PMID 28552346, 33710666]; RPA1 (BioGRID) [PMID 27248496]; RPA2 (BioGRID) [PMID 27248496]; RPA3 (DIP/BioGRID) [PMID 19666485, 27248496]; RPL6 (BioGRID) [PMID 30598506]; RPRD1B (BioGRID) [PMID 27248496]; RPS6KA3 (IntAct/BioGRID) [PMID 31980649]; RPS6KA5 (BioGRID) [PMID 9873047]; RRBP1 (BioGRID) [PMID 27248496]; RRP12 (BioGRID) [PMID 27248496]; RTCB (BioGRID) [PMID 27248496]; RUFY1 (BioGRID) [PMID 36282215]; RUVBL1 (BioGRID) [PMID 27248496]; RUVBL2 (BioGRID) [PMID 27248496]; SCML2 (BioGRID) [PMID 27248496]; SENP2 (BioGRID) [PMID 29969578]; SEPTIN7 (BioGRID) [PMID 27248496]; SETD1A (BioGRID) [PMID 27248496]; SFN (BioGRID) [PMID 17361185]; SIN3A (BioGRID) [PMID 27248496]; SKP1 (BioGRID) [PMID 27248496]; SLC16A11 (IntAct) [PMID 28666119]; SMARCA5 (BioGRID) [PMID 27248496].
H2BC3 interacts with SMARCB1 (IntAct/BioGRID) [PMID 27248496, 31759698]; SMARCC2 (BioGRID) [PMID 27248496]; SMARCD1 (BioGRID) [PMID 27248496]; SMC1A (BioGRID) [PMID 27248496]; SNRPD3 (BioGRID) [PMID 27248496]; SNRPN (BioGRID) [PMID 27248496]; SPRTN (BioGRID) [PMID 33567341]; SPTAN1 (BioGRID) [PMID 27248496]; SPTBN1 (BioGRID) [PMID 27248496]; SRCAP (BioGRID) [PMID 27248496]; SRP68 (BioGRID) [PMID 27248496]; SRP72 (BioGRID) [PMID 27248496]; SRSF1 (BioGRID) [PMID 27248496]; SRSF2 (BioGRID) [PMID 27248496]; SSB (BioGRID) [PMID 27248496]; SSBP1 (BioGRID) [PMID 27248496, 32877691]; SSRP1 (BioGRID) [PMID 22939629]; STAG2 (BioGRID) [PMID 27248496]; SUPT16H (BioGRID) [PMID 27248496]; SUZ12 (BioGRID) [PMID 24457600]; SYNCRIP (BioGRID) [PMID 27248496]; TAF6 (BioGRID) [PMID 27248496]; TCAF1 (BioGRID) [PMID 27248496]; TCF20 (BioGRID) [PMID 27248496]; TERF2 (BioGRID) [PMID 27248496].
H2BC3 interacts with TFCP2 (BioGRID) [PMID 31501420]; TIMM13 (BioGRID) [PMID 27248496]; TJP1 (BioGRID) [PMID 27248496]; TNFRSF1A (IntAct) [PMID 14743216]; TNIP2 (BioGRID) [PMID 27609421]; TP53 (BioGRID) [PMID 31152661]; TP53BP1 (BioGRID) [PMID 27248496]; TPX2 (BioGRID) [PMID 27248496]; TRIM25 (BioGRID) [PMID 29117863]; TRIM67 (BioGRID) [PMID 36215168]; TRIP12 (BioGRID) [PMID 27248496]; TRRAP (BioGRID) [PMID 27248496]; TSPYL1 (BioGRID) [PMID 27248496]; TSPYL5 (BioGRID) [PMID 35772497]; TUBA1C (BioGRID) [PMID 27248496]; TUBB4B (BioGRID) [PMID 27248496]; TUBG1 (BioGRID) [PMID 27248496]; U2AF1 (BioGRID) [PMID 27248496]; U2AF2 (BioGRID) [PMID 27248496]; UBE2A (BioGRID) [PMID 35938192]; UBQLN1 (BioGRID) [PMID 27248496]; UBQLN4 (BioGRID) [PMID 27248496]; UBR7 (BioGRID) [PMID 30923315, 34739193]; UBXN7 (BioGRID) [PMID 32076268]; UHRF1 (BioGRID/HPRD) [PMID 14993289, 27248496].
H2BC3 interacts with USP16 (BioGRID) [PMID 24013421]; USP18 (BioGRID) [PMID 29285303]; USP2 (BioGRID) [PMID 36932026]; USP22 (BioGRID) [PMID 18469533]; USP3 (BioGRID) [PMID 17980597]; USP36 (BioGRID) [PMID 29274341]; USP38 (BioGRID) [PMID 33240782]; USP43 (BioGRID) [PMID 30135474]; USP44 (BioGRID) [PMID 32934196]; USP48 (BioGRID) [PMID 27248496, 33903120]; USP51 (BioGRID) [PMID 30192049]; USP7 (BioGRID) [PMID 27248496, 32884836]; UTRN (BioGRID) [PMID 27248496]; VIM (BioGRID) [PMID 27248496]; VIRMA (BioGRID) [PMID 29507755]; WAPL (BioGRID) [PMID 27248496]; WDR33 (BioGRID) [PMID 27248496]; WDR4 (BioGRID) [PMID 26751069]; WDR5 (BioGRID) [PMID 27248496, 33022573]; WDR82 (BioGRID) [PMID 27248496]; WIZ (BioGRID) [PMID 27248496]; XPC (BioGRID) [PMID 27248496]; XRCC5 (DIP/BioGRID) [PMID 19666485, 27248496]; XRCC6 (DIP/BioGRID) [PMID 19666485, 27248496]; YAP1 (BioGRID) [PMID 31501420].
H2BC3 interacts with YEATS4 (BioGRID) [PMID 27248496]; YWHAB (BioGRID) [PMID 27248496]; YWHAG (BioGRID) [PMID 27248496]; YWHAZ (BioGRID) [PMID 27248496]; ZC3H18 (BioGRID) [PMID 27248496]; ZFR (BioGRID) [PMID 27248496]; ZMYM2 (BioGRID) [PMID 27248496]; ZMYM3 (BioGRID) [PMID 27248496]; ZMYND11 (BioGRID) [PMID 35705031]; ZMYND8 (BioGRID) [PMID 25593309]; ZNF746 (BioGRID) [PMID 25315684].
H2BC3 is in a complex with CALR (CORUM) [PMID 16522924]; CENPA (CORUM) [PMID 27499292]; CENPB (CORUM) [PMID 27499292]; CENPC (CORUM) [PMID 27499292]; CENPH (CORUM) [PMID 27499292]; CENPI (CORUM) [PMID 27499292]; CENPL (CORUM) [PMID 27499292]; CENPN (CORUM) [PMID 27499292]; CENPT (CORUM) [PMID 27499292]; H2AC1 (CORUM) [PMID 27499292]; H2AX (CORUM) [PMID 16522924]; H2BC14 (CORUM) [PMID 16522924]; H2BC26 (CORUM) [PMID 16522924]; H4C1 (CORUM) [PMID 16522924, 27499292]; H4C11 (CORUM) [PMID 16522924, 27499292]; H4C12 (CORUM) [PMID 16522924, 27499292]; H4C13 (CORUM) [PMID 16522924, 27499292]; H4C14 (CORUM) [PMID 16522924, 27499292]; H4C15 (CORUM) [PMID 16522924, 27499292]; H4C16 (CORUM) [PMID 16522924, 27499292]; H4C2 (CORUM) [PMID 16522924, 27499292]; H4C3 (CORUM) [PMID 16522924, 27499292]; H4C4 (CORUM) [PMID 16522924, 27499292]; H4C5 (CORUM) [PMID 16522924, 27499292]; H4C6 (CORUM) [PMID 16522924, 27499292].
H2BC3 is in a complex with H4C8 (CORUM) [PMID 16522924, 27499292]; H4C9 (CORUM) [PMID 16522924, 27499292]; HJURP (CORUM) [PMID 27499292]; HSPA5 (CORUM) [PMID 16522924]; NPM1 (CORUM) [PMID 16522924]; PTCD3 (CORUM) [PMID 16522924]; RSF1 (CORUM) [PMID 27499292]; SSRP1 (CORUM) [PMID 27499292]; SUPT16H (CORUM) [PMID 27499292]; YBX3 (CORUM) [PMID 16522924].